Slc26a2
Mus musculus, miEAA, NPInter mature

microRNAs (14):
mmu-miR-27a-3p, mmu-miR-669h-3p, mmu-miR-466j, mmu-miR-31-3p, mmu-miR-27b-3p, mmu-miR-376c-3p, mmu-miR-135b-5p, mmu-miR-135a-5p, mmu-miR-1933-3p, mmu-miR-872-3p, mmu-miR-3099-3p, mmu-miR-466h-5p, mmu-miR-690, mmu-miR-138-1-3p
